Organism: Homo sapiens
Source: Enrichr library Rummagene signatures
Set type: gene sets mined from supplementary tables of open-access papers
Resource: https://rummagene.com/

Labelled up (47):
- ACCSL (1-aminocyclopropane-1-carboxylate synthase homolog (inactive) like)
- ALPL (alkaline phosphatase, biomineralization associated)
- CDX1 (caudal type homeobox 1)
- CNPY1 (canopy FGF signaling regulator 1)
- COBL (cordon-bleu WH2 repeat protein)
- DLGAP3 (DLG associated protein 3)
- EBP (EBP cholestenol delta-isomerase)
- EPHX2 (epoxide hydrolase 2)
- ESRRB (estrogen related receptor beta)
- FUT9 (fucosyltransferase 9)
- GJC1 (gap junction protein gamma 1)
- GLI2 (GLI family zinc finger 2)
- GRSF1 (G-rich RNA sequence binding factor 1)
- ILDR1 (immunoglobulin like domain containing receptor 1)
- JAM2 (junctional adhesion molecule 2)
- KIT (KIT proto-oncogene, receptor tyrosine kinase)
- KLF2 (KLF transcription factor 2)
- KLF4 (KLF transcription factor 4)
- LAMA1 (laminin subunit alpha 1)
- LIFR (LIF receptor subunit alpha)
- LIMA1 (LIM domain and actin binding 1)
- MANBA (mannosidase beta)
- MITF (melanocyte inducing transcription factor)
- MORC1 (MORC family CW-type zinc finger 1)
- NPL (N-acetylneuraminate pyruvate lyase)
- NR0B1 (nuclear receptor subfamily 0 group B member 1)
- NR5A2 (nuclear receptor subfamily 5 group A member 2)
- NT5E (5'-nucleotidase ecto)
- NTN1 (netrin 1)
- PLA1A (phospholipase A1 member A)
- PLA2G4E (phospholipase A2 group IVE)
- PRDM14 (PR/SET domain 14)
- RIGI (RNA sensor RIG-I)
- SALL3 (spalt like transcription factor 3)
- SLC15A1 (solute carrier family 15 member 1)
- SLC17A9 (solute carrier family 17 member 9)
- SPIC (Spi-C transcription factor)
- ST8SIA6 (ST8 alpha-N-acetyl-neuraminide alpha-2,8-sialyltransferase 6)
- TBX3 (T-box transcription factor 3)
- TFCP2L1 (transcription factor CP2 like 1)
- TRH (thyrotropin releasing hormone)
- TRIML1 (tripartite motif family like 1)
- TRPS1 (transcriptional repressor GATA binding 1)
- TTPA (alpha tocopherol transfer protein)
- TUBB2B (tubulin beta 2B class IIb)
- UBXN2A (UBX domain protein 2A)
- YES1 (YES proto-oncogene 1, Src family tyrosine kinase)

Set: PMC7603494-41467 2020 19353 MOESM6 ESM.xlsx-Ch TCF3 Up And Binding Overlapp-Unnamed 9
Study: PMC7603494
